Gene list: HYPOSPADIAS
Species: Homo sapiens
Database: Enrichr library GWAS Catalog 2025
Set type: genes mapped to variants associated with a trait
Resource: https://www.ebi.ac.uk/gwas

Genes (21):
EBF1, DAAM2, DGKK, EEFSEC, DENND2B, IRX6, EYA1, ADK, CCDC59, ZFHX3, GREM1, PDGFC, EXOC3, IGFBP3, TAX1BP1, DNAH6, IRX5, PKDCC, KCNMA1, HAAO, HOXA4
